Organism: Homo sapiens
Source: Enrichr library Rummagene kinases
Set type: gene sets mined from supplementary tables of open-access papers
Resource: https://rummagene.com/

Genes (102):
- ZNF318 (zinc finger protein 318)
- UTP20 (UTP20 small subunit processome component)
- TUBB2A (tubulin beta 2A class IIa)
- OR10AG1 (olfactory receptor family 10 subfamily AG member 1)
- DMD (dystrophin)
- FOXK2 (forkhead box K2)
- AAR2 (AAR2 splicing factor)
- ITSN2 (intersectin 2)
- SHC2 (SHC adaptor protein 2)
- LIAS (lipoic acid synthetase)
- RFPL1 (ret finger protein like 1)
- VSTM2L (V-set and transmembrane domain containing 2 like)
- HSP90AB1 (heat shock protein 90 alpha family class B member 1)
- CCT3 (chaperonin containing TCP1 subunit 3)
- RFPL2 (ret finger protein like 2)
- TMPRSS9 (transmembrane serine protease 9)
- GPSM2 (G protein signaling modulator 2)
- SH3GL1 (SH3 domain containing GRB2 like 1, endophilin A2)
- SLC4A8 (solute carrier family 4 member 8)
- CKB (creatine kinase B)
- KIFC3 (kinesin family member C3)
- TTN (titin)
- LY6H (lymphocyte antigen 6 family member H)
- SUPT5H (SPT5 homolog, DSIF elongation factor subunit)
- CADPS (calcium dependent secretion activator)
- CEP250 (centrosomal protein 250)
- PXN (paxillin)
- LMNA (lamin A/C)
- RPL9 (ribosomal protein L9)
- PCBP2 (poly(rC) binding protein 2)
- SHMT2 (serine hydroxymethyltransferase 2)
- FARSB (phenylalanyl-tRNA synthetase subunit beta)
- AARS2 (alanyl-tRNA synthetase 2, mitochondrial)
- GLS2 (glutaminase 2)
- TAOK3 (TAO kinase 3)
- ALDH18A1 (aldehyde dehydrogenase 18 family member A1)
- PPIL2 (peptidylprolyl isomerase like 2)
- TSHZ1 (teashirt zinc finger homeobox 1)
- GTF2F1 (general transcription factor IIF subunit 1)
- DNAH5 (dynein axonemal heavy chain 5)
- ABI2 (abl interactor 2)
- CDH13 (cadherin 13)
- UBR3 (ubiquitin protein ligase E3 component n-recognin 3)
- GPC5 (glypican 5)
- RFPL4AL1 (ret finger protein like 4A like 1)
- ATP1A1 (ATPase Na+/K+ transporting subunit alpha 1)
- GATA4 (GATA binding protein 4)
- FEZF2 (FEZ family zinc finger 2)
- EIF4G2 (eukaryotic translation initiation factor 4 gamma 2)
- TRIP12 (thyroid hormone receptor interactor 12)
- PKDREJ (polycystin family receptor for egg jelly)
- TBX3 (T-box transcription factor 3)
- ITIH3 (inter-alpha-trypsin inhibitor heavy chain 3)
- PDLIM5 (PDZ and LIM domain 5)
- RFPL4A (ret finger protein like 4A)
- AKAP12 (A-kinase anchoring protein 12)
- ONECUT1 (one cut homeobox 1)
- ABCA4 (ATP binding cassette subfamily A member 4)
- RFPL3 (ret finger protein like 3)
- ASB1 (ankyrin repeat and SOCS box containing 1)
- LOXHD1 (lipoxygenase homology PLAT domains 1)
- NMS (neuromedin S)
- TUBB (tubulin beta class I)
- LIMA1 (LIM domain and actin binding 1)
- DPH2 (diphthamide biosynthesis 2)
- DENND4C (DENN domain containing 4C)
- KHDRBS1 (KH RNA binding domain containing, signal transduction associated 1)
- DNAH14 (dynein axonemal heavy chain 14)
- KRT18 (keratin 18)
- ABCG8 (ATP binding cassette subfamily G member 8)
- VPS13A (vacuolar protein sorting 13 homolog A)
- CWC27 (CWC27 spliceosome associated cyclophilin)
- PROCR (protein C receptor)
- TMPRSS2 (transmembrane serine protease 2)
- RXFP1 (relaxin family peptide receptor 1)
- KRT8 (keratin 8)
- PNPLA6 (patatin like domain 6, lysophospholipase)
- CLASP1 (cytoplasmic linker associated protein 1)
- HSP90AB3P (heat shock protein 90 alpha family class B member 3, pseudogene)
- CENPE (centromere protein E)
- SACS (sacsin molecular chaperone)
- CEP170B (centrosomal protein 170B)
- AHNAK (AHNAK nucleoprotein)
- RCC2 (regulator of chromosome condensation 2)
- PRMT5 (protein arginine methyltransferase 5)
- DNMBP (dynamin binding protein)
- GSS (glutathione synthetase)
- HAUS6 (HAUS augmin like complex subunit 6)
- PKM (pyruvate kinase M1/2)
- LIG1 (DNA ligase 1)
- H2BC13 (H2B clustered histone 13)
- UNC13B (unc-13 homolog B)
- THG1L (tRNA-histidine guanylyltransferase 1 like)
- FLT1 (fms related receptor tyrosine kinase 1)
- ZBTB7B (zinc finger and BTB domain containing 7B)
- COQ9 (coenzyme Q9)
- AREL1 (apoptosis resistant E3 ubiquitin protein ligase 1)
- MKRN2 (makorin ring finger protein 2)
- GRM1 (glutamate metabotropic receptor 1)
- MYH9 (myosin heavy chain 9)
- CGREF1 (cell growth regulator with EF-hand domain 1)
- INTS1 (integrator complex subunit 1)

Set: PMC4701974-supp 30.1.117 SuppTable1.xls-all Except CDK9-CycT1 Not ST P-Gene Name CDK9
Study: PMC4701974
